Transcription factor: ztf-2 (Zinc finger protein ztf-2)
Species: Caenorhabditis elegans
Database: TransmiR v3, literature

Activated microRNAs (1):
- cel-mir-48: PMID 18794350
